Organism: Rattus norvegicus
Source: Reactome, Enrichment Map gene sets
Note: members projected from human orthologs

Genes (26):
- Gabbr1 (gamma-aminobutyric acid type B receptor subunit 1)
- Gabbr2 (gamma-aminobutyric acid type B receptor subunit 2)
- Gnb1 (G protein subunit beta 1)
- Gnb2 (G protein subunit beta 2)
- Gnb3 (G protein subunit beta 3)
- Gnb4 (G protein subunit beta 4)
- Gnb5 (G protein subunit beta 5)
- Gng10-ps1 (G protein subunit gamma 10, pseudogene 1)
- Gng11 (G protein subunit gamma 11)
- Gng12 (G protein subunit gamma 12)
- Gng3 (G protein subunit gamma 3)
- Gng4 (G protein subunit gamma 4)
- Gng5 (G protein subunit gamma 5)
- Gng7 (G protein subunit gamma 7)
- Gng8 (G protein subunit gamma 8)
- Gngt1 (G protein subunit gamma transducin 1)
- Kcnj10 (potassium inwardly-rectifying channel, subfamily J, member 10)
- Kcnj12 (potassium inwardly-rectifying channel, subfamily J, member 12)
- Kcnj15 (potassium inwardly-rectifying channel, subfamily J, member 15)
- Kcnj16 (potassium inwardly-rectifying channel, subfamily J, member 16)
- Kcnj2 (potassium inwardly-rectifying channel, subfamily J, member 2)
- Kcnj3 (potassium inwardly-rectifying channel, subfamily J, member 3)
- Kcnj4 (potassium inwardly-rectifying channel, subfamily J, member 4)
- Kcnj5 (potassium inwardly-rectifying channel, subfamily J, member 5)
- Kcnj6 (potassium inwardly-rectifying channel, subfamily J, member 6)
- Kcnj9 (potassium inwardly-rectifying channel, subfamily J, member 9)

Pathway: G protein gated Potassium channels
Identifier: R-RNO-1296059.1
